Disease: fundus albipunctatus
Species: Homo sapiens
Database: Rat Genome Database disease ontology annotations
Description: A fundus dystrophy that is characterized by discrete uniform white dots over the entire fundus with greatest density in the midperiphery and no macular involvement.
Identifier: DOID:11105
Synonyms: pigmentary retinal dystrophy; RDH5-RELATED DISORDERS
Parent terms: is a retinal disease; is a fundus dystrophy
Evidence codes: EXP inferred from experiment; IAGP association of genotype and phenotype; ISS sequence or structural similarity

Genes annotated directly (7):
- BLOC1S1-RDH5 (BLOC1S1-RDH5 readthrough): IAGP from ClinVar
- MFRP (membrane frizzled-related protein): ISS from MouseDO
- PRPH2 (peripherin 2): EXP from CTD; IAGP from ClinVar; IAGP from OMIM; 6 more
- RDH5 (retinol dehydrogenase 5): EXP from CTD PMID:18048336; IAGP from OMIM
- RHO (rhodopsin): EXP from CTD PMID:8554077; IAGP from OMIM; IAGP from ClinVar PMID:10967073; 3 more
- RLBP1 (retinaldehyde binding protein 1): EXP from CTD; IAGP from ClinVar; IAGP from OMIM; 7 more
- RPE65 (retinoid isomerohydrolase RPE65): IAGP from ClinVar PMID:18539930
